Organism: Saccharomyces cerevisiae S288C
Source: Saccharomyces Genome Database phenotype annotations

Genes whose perturbation gives this phenotype (3):
- ACE2 (DNA-binding transcription factor ACE2): null, homozygous diploid PMID:22687516
- CNE1 (calnexin): null, homozygous diploid PMID:22687516
- HLJ1 (type I HSP40 co-chaperone HLJ1): null, homozygous diploid PMID:22687516

Phenotype: resistance to chemicals: increased (N-benzyl-N-methyl-2-(3-oxo-1,2-benzothiazol-2-yl)acetamide)
Parent terms: is a resistance to chemicals: increased
